Organism: Saccharomyces cerevisiae S288C
Source: Gene Ontology annotations
Aspect: biological process
Evidence codes: IGI genetic interaction; IMP mutant phenotype; IPI physical interaction

Genes annotated directly (5):
- LDB16 (Ldb16p): involved in, IMP PMID:31594806
- ORM1 (sphingolipid homeostasis protein ORM1): involved in, IGI with LCB2 PMID:20182505; IGI with ORM2 PMID:20182505; IMP PMID:20182505; IPI with LCB2 PMID:20182505; 1 more
- ORM2 (sphingolipid homeostasis protein ORM2): involved in, IGI with LCB2 PMID:20182505; IGI with ORM1 PMID:20182505; IMP PMID:20182505
- SEI1 (seipin): involved in, IMP PMID:31594806
- YPK1 (serine/threonine protein kinase YPK1): involved in, IMP PMID:22080611

Further genes annotated to more specific terms (1):
- CBF1 (Cbf1p)

GO term: negative regulation of sphingolipid biosynthetic process
Any process that decreases the rate, frequency or extent of sphingolipid biosynthesis. Sphingolipid biosynthesis is the chemical reactions and pathways resulting in the formation of sphingolipids, any of a class of lipids containing the long-chain amine diol sphingosine or a closely related base (a sphingoid).
Identifier: GO:0090155
Parent terms: is a negative regulation of lipid biosynthetic process; is a regulation of sphingolipid biosynthetic process
Regulates: negatively regulates sphingolipid biosynthetic process
Child terms with annotated genes: negative regulation of ceramide biosynthetic process (1)
